Organism: Sus scrofa
Source: Gene Ontology annotations
Aspect: biological process
Evidence codes: IEA electronic annotation

Genes annotated directly: involved in, IEA (5):
BCL3, DCUN1D3, MAP3K4, POLH, WRN

GO term: response to UV-C
Any process that results in a change in state or activity of a cell or an organism (in terms of movement, secretion, enzyme production, gene expression, etc.) as a result of a UV-C radiation stimulus. UV-C radiation (UV-C light) spans the wavelengths 100 to 280 nm.
Identifier: GO:0010225
Synonyms: response to germicidal ultraviolet light stimulus; response to germicidal ultraviolet radiation stimulus; response to shortwave ultraviolet light stimulus; response to shortwave ultraviolet radiation stimulus; response to UV-C light stimulus; response to UV-C radiation stimulus
Parent terms: is a response to UV
